Organism: Homo sapiens
Source: Harmonizome dataset PFOCR Pathway Figure Associations 2024
Set type: pathway
Association: protein-pathway associations extracted from figures in published literature
Measurement: association by literature curation

Genes (15):
MTOR AR RB1 PDK1 MAP2K1 CDK2 CASP9 SRD5A2 BAD MDM2 FOXO1 IK PTEN PDGFA GRB2

Set: PMC3091682__F2
Correlation of Predicted miRNA Targets with Hosts (Pathway Figure Optical Character Recognition, )
Study: PMC3091682
Link: https://pfocr.wikipathways.org/figures/PMC3091682__F2.html
